# oxcarbazepine

Organism: Homo sapiens
Source: Harmonizome dataset CTD Gene-Chemical Interactions
Set type: chemical
Association: gene-chemical associations by manual literature curation
Measurement: association by literature curation

A dibenzoazepine derivative, having a carbamoyl group at the ring nitrogen, substituted with an oxo group at C-4 of the azepeine ring which is also hydrogenated at C-4 and C-5. It is a anticholinergic anticonvulsant and mood stabilizing drug, used primarily in the treatment of epilepsy. (Chemical Entities of Biological Interest Ontology, CHEBI_7824)

Genes (16):
- VIM (vimentin)
- GABRA2 (gamma-aminobutyric acid type A receptor subunit alpha2)
- ADRA2A (adrenoceptor alpha 2A)
- HLA-B (major histocompatibility complex, class I, B)
- ADRA2C (adrenoceptor alpha 2C)
- DHRS7 (dehydrogenase/reductase 7)
- AKR1C2 (aldo-keto reductase family 1 member C2)
- CBR3 (carbonyl reductase 3)
- GABRA1 (gamma-aminobutyric acid type A receptor subunit alpha1)
- AKR1C4 (aldo-keto reductase family 1 member C4)
- CYP19A1 (cytochrome P450 family 19 subfamily A member 1)
- AKR1C3 (aldo-keto reductase family 1 member C3)
- SHBG (sex hormone binding globulin)
- AKR1C1 (aldo-keto reductase family 1 member C1)
- CBR1 (carbonyl reductase 1)
- NOS2 (nitric oxide synthase 2)

Link: http://ctdbase.org/detail.go?type=chem&acc=C036006
